Organism: Rattus norvegicus
Source: miEAA, miRWalk GO mature

microRNAs (2):
- rno-miR-34a-5p
- rno-miR-494-3p

microRNA set: GO0001837 epithelial to mesenchymal transition
